EPHA7 (Homo sapiens): relations recorded in curated interaction databases

EPHA7 interacts with ABL2 (IntAct/BioGRID) [PMID 35384245]; ACBD3 (IntAct/BioGRID) [PMID 35384245]; ACOT2 (IntAct/BioGRID) [PMID 35384245]; ADAMTS7 (BioGRID) [PMID 33961781]; ADGRF1 (BioGRID) [PMID 33961781]; ADGRG1 (BioGRID) [PMID 33961781]; ADGRL2 (IntAct/BioGRID) [PMID 35384245]; AFDN (BIND/IntAct/BioGRID/HPRD) [PMID 9707552, 34079125]; AGAP1 (IntAct/BioGRID) [PMID 28514442, 33961781]; AHCYL1 (IntAct/BioGRID) [PMID 35384245]; APPL1 (IntAct/BioGRID) [PMID 35384245]; ARCN1 (IntAct/BioGRID) [PMID 35384245]; ARF6 (BioGRID) [PMID 34079125]; ARHGAP39 (IntAct/BioGRID) [PMID 35384245]; ART5 (BioGRID) [PMID 33961781]; ATRN (BioGRID) [PMID 33961781]; AVPR1B (BioGRID) [PMID 33961781]; B3GNT2 (BioGRID) [PMID 33961781]; BAIAP2 (IntAct/BioGRID) [PMID 35384245]; BAIAP2L1 (IntAct/BioGRID) [PMID 35384245]; BANF1 (IntAct/BioGRID) [PMID 35384245]; BCAM (IntAct/BioGRID) [PMID 28514442, 33961781]; BMP1 (BioGRID) [PMID 33961781]; BORA (IntAct/BioGRID) [PMID 28514442, 33961781]; BRICD5 (BioGRID) [PMID 33961781].
EPHA7 interacts with BRK1 (IntAct/BioGRID) [PMID 35384245]; C11orf52 (BioGRID) [PMID 34079125]; CACNG2 (IntAct/BioGRID) [PMID 26186194, 28514442, 33961781]; CALM1 (BioGRID) [PMID 35384245]; CALM2 (IntAct/BioGRID) [PMID 35384245]; CALM3 (BioGRID) [PMID 35384245]; CASK (IntAct/BioGRID) [PMID 35384245]; CAV1 (BioGRID) [PMID 34079125]; CCP110 (IntAct) [PMID 35709258]; CDC37 (IntAct/BioGRID) [PMID 35384245]; CDCA3 (IntAct/BioGRID) [PMID 35384245]; CDH2 (IntAct/BioGRID) [PMID 35384245]; CENPV (IntAct/BioGRID) [PMID 35384245]; CHPF2 (BioGRID) [PMID 33961781]; CHRD (BioGRID) [PMID 33961781]; CHRNA5 (BioGRID) [PMID 33961781]; CLEC4D (BioGRID) [PMID 34709727]; CLINT1 (IntAct/BioGRID) [PMID 35384245]; CNNM3 (IntAct/BioGRID) [PMID 35384245]; COL18A1 (BioGRID) [PMID 33961781]; COL6A1 (BioGRID) [PMID 33961781]; COLGALT1 (BioGRID) [PMID 33961781]; COPB2 (IntAct/BioGRID) [PMID 35384245]; COPE (IntAct/BioGRID) [PMID 35384245]; CPD (IntAct/BioGRID) [PMID 35384245].
EPHA7 interacts with CPNE8 (IntAct/BioGRID) [PMID 35384245]; CRLF1 (BioGRID) [PMID 33961781]; CSF1R (IntAct/BioGRID) [PMID 35384245]; CSTL1 (BioGRID) [PMID 33961781]; CTNNA1 (IntAct/BioGRID) [PMID 35384245]; CTNNB1 (IntAct/BioGRID) [PMID 35384245]; CTNND1 (IntAct/BioGRID) [PMID 35384245]; CUL7 (IntAct/BioGRID) [PMID 35384245, 36736316]; CYFIP1 (IntAct/BioGRID) [PMID 35384245]; CYFIP2 (IntAct/BioGRID) [PMID 35384245]; DIP2B (IntAct/BioGRID) [PMID 35384245]; DIRAS3 (BioGRID) [PMID 34079125]; DLG1 (IntAct/BioGRID) [PMID 35384245]; DNAJC3 (BioGRID) [PMID 33961781]; DNAJC5 (BioGRID) [PMID 33957083]; DPP4 (BioGRID) [PMID 34709727]; DSC2 (IntAct/BioGRID) [PMID 35384245]; DSG2 (IntAct/BioGRID) [PMID 35384245]; DUSP18 (IntAct/BioGRID) [PMID 28065597]; DUSP26 (IntAct/BioGRID) [PMID 28065597]; EFNA1 (BIND/HPRD) [PMID 8755474]; EFNA2 (BioGRID) [PMID 10366629]; EFNA3 (BIND/BioGRID/HPRD) [PMID 8755474, 10366629]; EFNA4 (BIND/IntAct/HPRD) [PMID 8755474, 22036564]; EFNA5 (BIND/IntAct/BioGRID/HPRD) [PMID 8755474, 10366629, 22036564, 28514442, 33961781, 36736316].
EPHA7 interacts with EFNB1 (IntAct/BioGRID) [PMID 35384245]; EHBP1 (IntAct/BioGRID) [PMID 35384245]; EMC1 (IntAct/BioGRID) [PMID 28514442, 33961781]; ENDOG (BioGRID) [PMID 33961781]; EPHA10 (IntAct/BioGRID) [PMID 28514442, 33961781]; EPHA2 (IntAct/BioGRID) [PMID 22036564, 33961781, 35384245]; EPHA3 (IntAct/BioGRID) [PMID 22036564, 28514442, 33961781, 35384245]; EPHA4 (IntAct/BioGRID) [PMID 28514442, 33961781]; EPHA8 (BioGRID) [PMID 33961781]; EPHB2 (IntAct/BioGRID) [PMID 35384245]; EPHB4 (IntAct/BioGRID) [PMID 35384245]; ERBIN (IntAct/BioGRID) [PMID 35384245]; ERP44 (BioGRID) [PMID 36736316]; FAM131B (BioGRID) [PMID 35384245]; FAM135A (IntAct/BioGRID) [PMID 35384245]; FCHO2 (IntAct/BioGRID) [PMID 35384245]; FERMT2 (IntAct/BioGRID) [PMID 35384245]; FGFR4 (BioGRID) [PMID 33961781]; FTSJ1 (IntAct/BioGRID) [PMID 35384245]; FUT11 (BioGRID) [PMID 33961781]; GJD3 (BioGRID) [PMID 34079125]; GLUD1 (BioGRID) [PMID 35831314]; GNB1 (IntAct/BioGRID) [PMID 21988832]; GOPC (IntAct/BioGRID) [PMID 35384245]; GORASP2 (IntAct/BioGRID) [PMID 35384245].
EPHA7 interacts with GP9 (BioGRID) [PMID 33961781]; GRB2 (IntAct/BioGRID) [PMID 35384245]; GRN (BioGRID) [PMID 33961781]; GXYLT1 (BioGRID) [PMID 33961781]; HADHA (IntAct/BioGRID) [PMID 35384245]; HERC2 (BioGRID) [PMID 25476789]; HGS (IntAct/BioGRID) [PMID 35384245]; HLA-DPA1 (BioGRID) [PMID 26186194]; HSPA1A (BioGRID) [PMID 35384245]; HSPA1B (BioGRID) [PMID 35384245]; HSPA5 (IntAct/BioGRID) [PMID 28514442, 33961781, 36736316]; HSPA7 (BioGRID) [PMID 35384245]; HSPH1 (BioGRID) [PMID 36736316]; IARS2 (IntAct/BioGRID) [PMID 28514442]; IFITM1 (BioGRID) [PMID 34709727]; IFITM3 (BioGRID) [PMID 34709727]; IL17RB (IntAct/BioGRID) [PMID 28514442]; IL17RC (IntAct/BioGRID) [PMID 28514442]; IL7R (BioGRID) [PMID 33961781]; JUP (IntAct/BioGRID) [PMID 35384245]; KCMF1 (IntAct/BioGRID) [PMID 35384245]; KCNE3 (BioGRID) [PMID 33961781]; KIRREL1 (IntAct/BioGRID) [PMID 35384245]; KRAS (BioGRID) [PMID 34079125]; LAMA5 (BioGRID) [PMID 33961781].
EPHA7 interacts with LAMB2 (BioGRID) [PMID 33961781]; LAMP1 (BioGRID) [PMID 34079125]; LAMTOR1 (BioGRID) [PMID 34079125]; LIN7C (IntAct/BioGRID) [PMID 35384245]; LNX1 (BioGRID) [PMID 29121065]; LNX2 (BioGRID) [PMID 29121065]; LOXL2 (BioGRID) [PMID 33961781]; LRBA (IntAct/BioGRID) [PMID 35384245]; LRRIQ1 (IntAct/BioGRID) [PMID 28514442, 33961781]; LSR (IntAct/BioGRID) [PMID 35384245]; LTBP3 (BioGRID) [PMID 33961781]; LYN (BioGRID) [PMID 34079125]; MALL (BioGRID) [PMID 33961781]; MANSC1 (IntAct/BioGRID) [PMID 28514442]; MAP1LC3A (IntAct/BioGRID) [PMID 21988832]; MAP4K4 (IntAct/BioGRID) [PMID 35384245]; MAP4K5 (IntAct/BioGRID) [PMID 35384245]; MARCKS (BioGRID) [PMID 34079125]; MB21D2 (IntAct/BioGRID) [PMID 35384245]; MBLAC2 (IntAct/BioGRID) [PMID 28514442, 33961781]; ME1 (IntAct/BioGRID) [PMID 35384245]; METRNL (BioGRID) [PMID 33961781]; MICA (IntAct/BioGRID) [PMID 28514442, 33961781]; MINK1 (IntAct/BioGRID) [PMID 35384245]; MISP (BioGRID) [PMID 33961781].
EPHA7 interacts with MKRN2 (BioGRID) [PMID 32460013]; MPP7 (IntAct/BioGRID) [PMID 35384245]; MRAP2 (IntAct/BioGRID) [PMID 28514442]; MTMR14 (IntAct/BioGRID) [PMID 28065597]; MTSS2 (IntAct/BioGRID) [PMID 35384245]; MYO1B (IntAct/BioGRID) [PMID 35384245]; NBEA (IntAct/BioGRID) [PMID 35384245]; NCKAP1 (IntAct/BioGRID) [PMID 35384245]; NENF (BioGRID) [PMID 35831314]; NHERF1 (IntAct/BioGRID) [PMID 35384245]; NIBAN2 (IntAct/BioGRID) [PMID 35384245]; NID2 (IntAct/BioGRID) [PMID 28514442, 33961781]; NISCH (IntAct/BioGRID) [PMID 35384245]; NOTCH2 (IntAct/BioGRID) [PMID 35384245]; NPC2 (BioGRID) [PMID 33961781]; NPTX1 (IntAct/BioGRID) [PMID 28514442]; NRAS (BioGRID) [PMID 30639242]; NTPCR (IntAct/BioGRID) [PMID 35384245]; NTRK3 (IntAct/BioGRID) [PMID 35384245]; NUMB (IntAct/BioGRID) [PMID 35384245]; NUMBL (IntAct/BioGRID) [PMID 35384245]; NXPH4 (BioGRID) [PMID 33961781]; OAF (IntAct/BioGRID) [PMID 28514442, 33961781]; OCLN (IntAct/BioGRID) [PMID 35384245]; OCRL (IntAct/BioGRID) [PMID 35384245].
EPHA7 interacts with P3H3 (BioGRID) [PMID 33961781]; P3H4 (BioGRID) [PMID 33961781]; PACSIN2 (IntAct/BioGRID) [PMID 35384245]; PAK4 (IntAct/BioGRID) [PMID 35384245]; PANK1 (BioGRID) [PMID 35831314]; PARD3 (IntAct/BioGRID) [PMID 35384245]; PC (IntAct/BioGRID) [PMID 28514442]; PCSK6 (BioGRID) [PMID 33961781]; PCSK9 (BioGRID) [PMID 33961781]; PDXDC1 (IntAct/BioGRID) [PMID 35384245]; PDZD11 (IntAct/BioGRID) [PMID 35384245]; PEAK1 (IntAct/BioGRID) [PMID 35384245]; PGAM2 (IntAct/BioGRID) [PMID 35384245]; PICK1 (IntAct/BioGRID) [PMID 26186194, 28514442, 33961781]; PIK3IP1 (BioGRID) [PMID 33961781]; PIK3R1 (IntAct/BioGRID) [PMID 35384245]; PIK3R2 (IntAct/BioGRID) [PMID 35384245]; PKHD1 (BioGRID) [PMID 35384245]; PKP2 (IntAct/BioGRID) [PMID 35384245]; PKP4 (IntAct/BioGRID) [PMID 35384245]; PLEKHA1 (IntAct/BioGRID) [PMID 35384245]; PLEKHA5 (IntAct/BioGRID) [PMID 35384245]; PLOD1 (BioGRID) [PMID 33961781]; PLOD2 (BioGRID) [PMID 33961781]; PLOD3 (BioGRID) [PMID 33961781].
EPHA7 interacts with PLS3 (IntAct/BioGRID) [PMID 35384245]; PLXNA1 (BioGRID) [PMID 33961781]; PLXNA3 (BioGRID) [PMID 33961781]; POLDIP3 (IntAct/BioGRID) [PMID 35384245]; PRKCI (IntAct/BioGRID) [PMID 35384245]; PRKD2 (BioGRID) [PMID 33961781]; PRPS2 (BioGRID) [PMID 35831314]; PSMB1 (IntAct/BioGRID) [PMID 35384245]; PSMB4 (IntAct/BioGRID) [PMID 35384245]; PSMB7 (IntAct/BioGRID) [PMID 35384245]; PTPN11 (IntAct/BioGRID) [PMID 35384245]; PTPN13 (IntAct/BioGRID) [PMID 35384245]; PVR (BioGRID) [PMID 33961781]; RAB2A (BioGRID) [PMID 34079125]; RAB35 (BioGRID) [PMID 34079125]; RAC1 (BioGRID) [PMID 31871319]; RAC2 (BioGRID) [PMID 31871319]; RAC3 (BioGRID) [PMID 31871319]; RAET1E (IntAct/BioGRID) [PMID 28514442]; RASAL2 (IntAct/BioGRID) [PMID 35384245]; RHOA (BioGRID) [PMID 31871319]; RHOB (BioGRID) [PMID 31871319, 34079125]; RHOC (BioGRID) [PMID 31871319]; RHOG (BioGRID) [PMID 31871319]; RHOH (BioGRID) [PMID 31871319].
EPHA7 interacts with RHOJ (BioGRID) [PMID 31871319]; RHOQ (BioGRID) [PMID 31871319]; RHOU (BioGRID) [PMID 31871319]; RND1 (BioGRID) [PMID 31871319]; ROR2 (IntAct/BioGRID) [PMID 35384245]; RPL23 (IntAct/BioGRID) [PMID 28514442, 33961781]; RPN1 (IntAct/BioGRID) [PMID 35384245]; RYK (IntAct/BioGRID) [PMID 33961781, 35384245]; SCRIB (IntAct/BioGRID) [PMID 35384245]; SDCBP (BIND) [PMID 11152476]; SEC23A (IntAct/BioGRID) [PMID 35384245]; SEC23B (IntAct/BioGRID) [PMID 35384245]; SEC24A (IntAct/BioGRID) [PMID 35384245]; SEC24B (IntAct/BioGRID) [PMID 35384245]; SEMA3B (BioGRID) [PMID 33961781]; SEMA4G (BioGRID) [PMID 33961781]; SEPTIN6 (IntAct/BioGRID) [PMID 35384245]; SHB (IntAct/BioGRID) [PMID 35384245]; SLC12A2 (IntAct/BioGRID) [PMID 35384245]; SLC1A5 (IntAct/BioGRID) [PMID 35384245]; SLC39A7 (IntAct/BioGRID) [PMID 35384245]; SLC3A2 (IntAct/BioGRID) [PMID 35384245]; SLC4A7 (IntAct/BioGRID) [PMID 35384245]; SLC9A8 (BioGRID) [PMID 33961781]; SLCO1A2 (BioGRID) [PMID 33961781].
EPHA7 interacts with SMOC1 (IntAct/BioGRID) [PMID 28514442, 33961781]; SOX2 (BioGRID) [PMID 34732716]; SRGAP2 (IntAct/BioGRID) [PMID 35384245]; STAM2 (IntAct/BioGRID) [PMID 35384245]; STEAP3 (IntAct/BioGRID) [PMID 35384245]; STYX (IntAct/BioGRID) [PMID 28065597]; TBC1D10B (IntAct/BioGRID) [PMID 35384245]; TGFB1 (BioGRID) [PMID 33961781]; TMEM132A (BioGRID) [PMID 33961781]; TMEM216 (IntAct/BioGRID) [PMID 26638075]; TMEM231 (BioGRID) [PMID 26186194]; TMEM30A (BioGRID) [PMID 26186194]; TMEM30B (IntAct/BioGRID) [PMID 28514442, 33961781]; TMPRSS11B (IntAct/BioGRID) [PMID 28514442, 33961781, 34709727]; TMPRSS4 (BioGRID) [PMID 34709727]; TMX1 (IntAct/BioGRID) [PMID 28514442, 33961781]; TNIK (IntAct/BioGRID) [PMID 35384245]; TRIO (IntAct/BioGRID) [PMID 35384245]; TRMT2A (BioGRID) [PMID 33961781]; TUBA1A (BioGRID) [PMID 33961781]; TUBA4A (IntAct/BioGRID) [PMID 28514442, 33961781]; TUBB (BioGRID) [PMID 33961781]; TUBB8 (BioGRID) [PMID 33961781]; UBR2 (IntAct/BioGRID) [PMID 25582440, 35384245]; UBR4 (IntAct/BioGRID) [PMID 35384245].
EPHA7 interacts with UNC5B (IntAct/BioGRID) [PMID 35384245]; USP32 (IntAct/BioGRID) [PMID 35384245]; USP6NL (IntAct/BioGRID) [PMID 35384245]; VWDE (BioGRID) [PMID 33961781]; WASF2 (IntAct/BioGRID) [PMID 35384245]; WDR6 (IntAct/BioGRID) [PMID 35384245]; WNT16 (BioGRID) [PMID 33961781]; WNT5A (IntAct/BioGRID) [PMID 28514442, 33961781]; YKT6 (IntAct/BioGRID) [PMID 35384245]; ZDHHC6 (IntAct/BioGRID) [PMID 35384245]; ZFYVE16 (IntAct/BioGRID) [PMID 35384245]; ZFYVE9 (IntAct/BioGRID) [PMID 35384245]; ZNF267 (IntAct/BioGRID) [PMID 21988832].